NR3C2 (Homo sapiens): relations recorded in curated interaction databases

NR3C2 interacts with ACSL1 (BioGRID) [PMID 21988832]; ACTA1 (HPRD) [PMID 8612804]; ACTG1 (HPRD) [PMID 8612804]; AIP (BioGRID) [PMID 20661446]; AR (HPRD) [PMID 12644298]; CAND1 (IntAct/BioGRID) [PMID 21145461]; CARNMT1 (IntAct/BioGRID) [PMID 26186194, 28514442, 33961781]; CASP8AP2 (BioGRID) [PMID 14978255]; CAV1 (BioGRID) [PMID 28734243]; CREBBP (BioGRID) [PMID 25707758]; DAXX (BioGRID) [PMID 14978255]; DNAJC7 (BioGRID) [PMID 20661446]; EGLN3 (IntAct/BioGRID) [PMID 26972000]; EP300 (BioGRID) [PMID 25707758]; FAF1 (BioGRID) [PMID 14978255, 30935967]; FKBP4 (BioGRID/HPRD) [PMID 9392437, 20661446]; FKBP5 (BioGRID) [PMID 20661446]; HSP90AA1 (BioGRID/HPRD) [PMID 9392437, 22939624]; HSP90AB1 (IntAct) [PMID 22939624]; HSPA4 (HPRD) [PMID 9392437]; KAT2B (BioGRID) [PMID 25707758]; NCOA1 (BIND/BioGRID) [PMID 10935545, 15604093]; NCOA2 (BIND) [PMID 16061183]; NR3C1 (BioGRID/HPRD) [PMID 11154266, 16131566]; NRIP1 (BioGRID) [PMID 10935545].
NR3C2 interacts with PIAS1 (HPRD) [PMID 14500761]; PIAS3 (HPRD) [PMID 15171715]; PPID (BioGRID) [PMID 20661446]; PPP1CA (BioGRID) [PMID 28454724]; PPP5C (BioGRID) [PMID 20661446]; PROX1 (BIND/BioGRID/HPRD) [PMID 15604093]; PSMC5 (BIND/BioGRID) [PMID 15604093]; PTGES3 (BioGRID/HPRD) [PMID 10691735]; RABAC1 (IntAct/BioGRID) [PMID 21988832]; RXRA (BioGRID) [PMID 21988832]; STUB1 (BioGRID) [PMID 20661446]; SUMO1 (BioGRID) [PMID 17314004]; TRIM24 (BioGRID/HPRD) [PMID 9115274, 10935545, 11518808]; UBE2I (BioGRID) [PMID 17314004]; UBE3A (BioGRID) [PMID 36109631]; VIRMA (BioGRID) [PMID 29507755]; YWHAH (IntAct/BioGRID) [PMID 36931259].
NR3C2 is in a complex with NCOA1 (CORUM) [PMID 17105732]; PPP3CA (CORUM) [PMID 17105732]; UBE2I (CORUM) [PMID 17105732].